# isocitrate dehydrogenase (NADP+) activity

Organism: Aspergillus nidulans FGSC A4
Source: Gene Ontology annotations
Aspect: molecular function
Evidence codes: IBA biological aspect of ancestor; IEA electronic annotation

Catalysis of the reaction: isocitrate + NADP+ = 2-oxoglutarate + CO2 + NADPH.

Genes annotated directly (1):
- ANIA_02999 (isocitrate dehydrogenase (NADP(+)) idpA): enables, IBA; IEA

Identifier: GO:0004450
Synonyms: isocitrate (NADP) dehydrogenase activity; isocitrate (nicotinamide adenine dinucleotide phosphate) dehydrogenase activity; isocitrate dehydrogenase (NADP) activity; isocitrate dehydrogenase (NADP-dependent) activity; isocitrate:NADP+ oxidoreductase (decarboxylating); NADP isocitric dehydrogenase activity
Parent terms: is a isocitrate dehydrogenase [NAD(P)+] activity
